Organism: Homo sapiens
Source: miEAA, miRTarBase mature

microRNAs (58):
hsa-miR-1-3p, hsa-miR-124-3p, hsa-miR-1285-3p, hsa-miR-150-5p, hsa-miR-186-3p, hsa-miR-196a-3p, hsa-miR-197-3p, hsa-miR-25-3p, hsa-miR-3147, hsa-miR-3187-3p, hsa-miR-3187-5p, hsa-miR-32-5p, hsa-miR-363-3p, hsa-miR-3663-5p, hsa-miR-367-3p, hsa-miR-371a-5p, hsa-miR-371b-5p, hsa-miR-372-5p, hsa-miR-373-5p, hsa-miR-378a-5p, hsa-miR-4325, hsa-miR-4425, hsa-miR-4435, hsa-miR-450b-3p, hsa-miR-4701-5p,
hsa-miR-4716-5p, hsa-miR-4755-3p, hsa-miR-4763-5p, hsa-miR-4781-3p, hsa-miR-5001-3p, hsa-miR-508-5p, hsa-miR-5089-5p, hsa-miR-5189-5p, hsa-miR-548s, hsa-miR-588, hsa-miR-612, hsa-miR-6131, hsa-miR-616-5p, hsa-miR-6512-3p, hsa-miR-6513-5p, hsa-miR-661, hsa-miR-6720-5p, hsa-miR-6728-5p, hsa-miR-6767-3p, hsa-miR-6778-3p, hsa-miR-6790-3p, hsa-miR-6821-3p, hsa-miR-6843-3p, hsa-miR-6848-3p, hsa-miR-6849-3p,
hsa-miR-6860, hsa-miR-6894-3p, hsa-miR-766-3p, hsa-miR-769-3p, hsa-miR-7703, hsa-miR-92a-3p, hsa-miR-92b-3p, hsa-miR-939-3p

microRNA set: SHE
